# glycogen storage disease Ib

Organism: Homo sapiens
Source: Rat Genome Database disease ontology annotations
Evidence codes: EXP inferred from experiment; IAGP association of genotype and phenotype; ISS sequence or structural similarity

A glycogen storage disease I that has material basis in homozygous or compound heterozygous mutation in the G6PT1 gene (SLC37A4), which encodes glucose-6-phosphate translocase, on chromosome 11q23.

Genes annotated directly (1):
- SLC37A4 (solute carrier family 37 member 4): EXP from CTD; IAGP from ClinVar; IAGP from OMIM; 27 more

Identifier: DOID:0081330
Synonyms: glucose-6-phosphate transport defect; glycogen storage disease type IB; GSD1B; GSD Ib
Parent terms: is a autosomal recessive disease; is a glycogen storage disease I
